# Abnormal tragus morphology

Organism: Homo sapiens
Source: Human Phenotype Ontology gene annotations

An abnormality of the tragus.

Genes with this phenotype in their diseases (4):
- RNU4ATAC (RNA, U4atac small nuclear): Microcephalic osteodysplastic primordial dwarfism types I and III (ORPHA:2636, frequent)
- SALL1 (spalt like transcription factor 1): Townes-Brocks syndrome (ORPHA:857, occasional)
- DACT1 (dishevelled binding antagonist of beta catenin 1): Townes-Brocks syndrome (ORPHA:857, occasional)
- MED16 (mediator complex subunit 16): Guillouet-Gordon syndrome (OMIM:621220, 4/20)

Further genes annotated to more specific terms (11):
EFTUD2, NUP188, SF3B2, SMCHD1, RAP1B, GLI2, KCTD1, KAT6A, HYAL2, PIGN, FBXO11

Identifier: HP:0009912
Synonyms: Abnormality of the tragus
Parent terms: is a Abnormal pinna morphology
Child terms with annotated genes: Aplasia/Hypoplasia of the tragus (8); Duplicated tragus (1); Prominent tragus (3)
